Organism: Gallus gallus
Source: Gene Ontology annotations
Aspect: molecular function
Evidence codes: IBA biological aspect of ancestor; IEA electronic annotation

Genes annotated directly (2):
- PPP3R1: enables, IBA; IEA
- SFI1 (SFI1 centrin binding protein): enables, IBA; IEA

Genes annotated directly: enables, IEA (27):
A0A8V0X7A0, A0A8V0XUV6, ANAPC2, CEP192, CHCHD3, CRY1, CRY2, CSRNP2, CTNNB1, CTNND1, DLG1, DLG3, MAPK3, MAST2, NFATC2, PPP1R36, PTPA, RCAN3, SBF2, SH2D4A, SH3RF2, SH3YL1, SLC9A3R1, SLC9A3R2, SPRED1,
TSC2, WNK1

Further genes annotated to more specific terms (71):
- MTMR4 (myotubularin related protein 4)
- A0A8V1AJI2
- EIF2AK3 (eukaryotic translation initiation factor 2 alpha kinase 3)
- JUP (junction plakoglobin)
- ITGA1 (integrin subunit alpha 1)
- PIK3R2 (phosphoinositide-3-kinase regulatory subunit 2)
- ANKLE2 (ankyrin repeat and LEM domain containing 2)
- CDH5 (cadherin 5)
- GRB2 (growth factor receptor bound protein 2)
- MAP3K5 (mitogen-activated protein kinase kinase kinase 5)
- AMBRA1 (autophagy and beclin 1 regulator 1)
- PPP1R3A
- STAT6 (signal transducer and activator of transcription 6)
- PPP1R3C
- JAK1 (Janus kinase 1)
- GNA12 (G protein subunit alpha 12)
- CDC27 (cell division cycle 27)
- PTPRT
- LOC121111712
- RACK1 (receptor for activated C kinase 1)
- SKAP1 (src kinase associated phosphoprotein 1)
- PPME1
- TRAF2 (TNF receptor associated factor 2)
- MTMR9LP (myotubularin related protein 9 like pseudogene)
- MTMR3 (myotubularin related protein 3)
- ANAPC4 (anaphase promoting complex subunit 4)
- RPA2 (replication protein A2)
- JAK3 (Janus kinase 3)
- MAPK14 (mitogen-activated protein kinase 14)
- MASTL (microtubule associated serine/threonine kinase like)
- NEK2 (NIMA related kinase 2)
- DAB2IP (DAB2 interacting protein)
- CSF1R (colony stimulating factor 1 receptor)
- ATP2B4 (ATPase plasma membrane Ca2+ transporting 4)
- ANK1 (ankyrin 1)
- FOXO1 (forkhead box O1)
- ANAPC5 (anaphase promoting complex subunit 5)
- CDKN1B (cyclin dependent kinase inhibitor 1B)
- PIK3R1 (phosphoinositide-3-kinase regulatory subunit 1)
- SRC (SRC proto-oncogene, non-receptor tyrosine kinase)
- STRN (striatin)
- ARPP19 (cAMP regulated phosphoprotein 19)
- LOC107051250 (striatin-4-like)
- EGFR (epidermal growth factor receptor)
- STX17 (syntaxin 17)
- HSP90B1 (heat shock protein 90 beta family member 1)
- ANAPC7 (anaphase promoting complex subunit 7)
- LGALS3 (galectin 3)
- YWHAZ (tyrosine 3-monooxygenase/tryptophan 5-monooxygenase activation protein zeta)
- ROS1 (ROS proto-oncogene 1, receptor tyrosine kinase)
- SHOC2 (SHOC2, leucine rich repeat scaffold protein)
- LCK (LCK proto-oncogene, Src family tyrosine kinase)
- KCNQ1 (potassium voltage-gated channel subfamily Q member 1)
- SMG5 (SMG5, nonsense mediated mRNA decay factor)
- CDH2 (cadherin 2)
- TCTEX1D4 (Tctex1 domain containing 4)
- MYO16 (myosin XVI)
- NFATC1 (nuclear factor of activated T-cells 1)
- PPP6R3
- STAT3 (signal transducer and activator of transcription 3)
- PHACTR4
- PPP6R2
- ENSA (endosulfine alpha)
- MFHAS1 (malignant fibrous histiocytoma amplified sequence 1)
- A0A8V0Y9D4
- PPP1R3D
- BCL2 (BCL2 apoptosis regulator)
- MARK3 (microtubule affinity regulating kinase 3)
- FER (fer (fps/fes related) tyrosine kinase)
- FLT4 (fms related tyrosine kinase 4)
- GINS4 (GINS complex subunit 4 (Sld5 homolog))

GO term: phosphatase binding
Binding to a phosphatase.
Identifier: GO:0019902
Parent terms: is a enzyme binding
Child terms with annotated genes: protein phosphatase binding (74)
